M4K-2009
Homo sapiens, Probes & Drugs

Targets (17):
- ABL1 (ABL proto-oncogene 1, non-receptor tyrosine kinase): biochemical pActivity 6.47
- ACVR1 (activin A receptor type 1): biochemical pActivity 7.89; cellular pActivity 7.86
- ACVR1B (activin A receptor type 1B): biochemical pActivity 5.9
- ACVRL1 (activin A receptor like type 1): biochemical pActivity 7.82
- ADRA2A (adrenoceptor alpha 2A): biochemical pActivity 5.66
- BMPR1A (bone morphogenetic protein receptor type 1A): biochemical pActivity 6.37
- BMPR1B (bone morphogenetic protein receptor type 1B): biochemical pActivity 7.17
- CNR1 (cannabinoid receptor 1): biochemical pActivity 5.76
- DDR1 (discoidin domain receptor tyrosine kinase 1): biochemical pActivity 7.39
- KCNH2 (potassium voltage-gated channel subfamily H member 2): biochemical pActivity 5.1; cellular pActivity 5.08
- MAP3K20 (mitogen-activated protein kinase kinase kinase 20): biochemical pActivity 6.47
- MINK1 (misshapen like kinase 1): biochemical pActivity 6.47
- NLK (nemo like kinase): biochemical pActivity 6.47
- PTK6 (protein tyrosine kinase 6): biochemical pActivity 6.47
- SIK2 (salt inducible kinase 2): biochemical pActivity 6.47
- TGFBR1 (transforming growth factor beta receptor 1): biochemical pActivity 5.68; cellular pActivity 5.52
- TNIK (TRAF2 and NCK interacting kinase): biochemical pActivity 7.02
